Organism: Mus musculus
Source: MSigDB 2026.2.Mm, Mammalian Phenotype Ontology

Members (5):
- Cyld (CYLD lysine 63 deubiquitinase)
- Il6st (interleukin 6 signal transducer)
- Kitl (kit ligand)
- Plg (plasminogen)
- Tgfb1 (transforming growth factor, beta 1)

Set: MP_GASTRIC_ULCER
a lesion on the mucosal surface of the stomach, usually produced by the sloughing of inflammatory necrotic tissue
Exact source: MP:0003282
